GO term: neurotransmitter transport
Species: Drosophila melanogaster
Database: Gene Ontology annotations
Description: The directed movement of a neurotransmitter into, out of or within a cell, or between cells, by means of some agent such as a transporter or pore. Neurotransmitters are any chemical substance that is capable of transmitting (or inhibiting the transmission of) a nerve impulse from a neuron to another cell.
Identifier: GO:0006836
Parent terms: is a transport
Child terms with annotated genes: neurotransmitter uptake (6); neurotransmitter secretion (74); neurotransmitter loading into synaptic vesicle (8)
Aspect: biological process
Evidence codes: IDA direct assay; IEA electronic annotation; ISM sequence model; ISS sequence or structural similarity

Genes annotated directly (21):
- bdg (bedraggled): involved in, ISM PMID:16916974; ISS PMID:17443808
- blot (bloated tubules): involved in, ISM PMID:16916974
- CG10804 (uncharacterized protein): involved in, ISM PMID:16916974; ISS PMID:17443808
- CG13793 (uncharacterized protein): involved in, ISM PMID:16916974; ISS PMID:17443808
- CG13794 (uncharacterized protein): involved in, ISM PMID:16916974; ISS PMID:17443808
- CG13795 (uncharacterized protein): involved in, ISM PMID:16916974; ISS PMID:17443808
- CG13796 (uncharacterized protein): involved in, ISM PMID:16916974; ISS PMID:17443808
- CG15279 (uncharacterized protein): involved in, ISS PMID:17443808
- CG1698 (uncharacterized protein): involved in, ISS PMID:17443808
- CG31904 (uncharacterized protein): involved in, ISS PMID:17443808
- CG33296 (uncharacterized protein): involved in, ISM PMID:16916974
- CG43066 (uncharacterized protein): involved in, ISM PMID:16916974; ISS PMID:17443808
- CG4476 (uncharacterized protein): involved in, ISS PMID:17443808
- CG8850 (uncharacterized protein): involved in, ISS PMID:17443808
- cpx (complexin): involved in, IEA
- GlyT (Glycine transporter): involved in, IDA PMID:28380364; ISS PMID:17443808
- ine (inebriated): involved in, IEA; ISM PMID:16916974
- List (Lithium-inducible SLC6 transporter): involved in, ISS PMID:17443808
- mah (mahogany): involved in, IEA
- NAAT1 (Nutrient Amino Acid Transporter 1): involved in, ISS PMID:17443808
- Ntl (Neurotransmitter transporter-like): involved in, ISS PMID:17443808

Further genes annotated to more specific terms (84):
stac, Syngr, CASK, st, Scamp, Rep, Syt7, Snap24, rogdi, DCAF12, Syx1A, Sytalpha, shi, SerT, gammaSnap2, brp, DCTN1-p150, alphaSnap, Rab3-GEF, unc-13, mfr, w, mth, Snap29, Arl2,
CDase, Csp, nej, Gdi, Rop, nSyb, Sytbeta, Snapin, bw, cac, Rim, Arf1, Exo84, VGlut, Syt4, Syb, gammaSnap1, CanB, Arf6, stmA, Hsc70-4, Arl8, Sec5, comt, VGAT,
Cadps, prt, Syn, DAT, Vps45, Syx16, Sec8, Rab3, ric8a, Nsf2, Exo70, HisT, Hip14, Sec6, Arl1, Chc, Mctp, Vap33, Syt1, Rab3-GAP, Rph, Frq2, Letm1, MFS9, Esyt2,
veli, HDAC6, Fife, unc-13-4A, Sec10, Vmat, Frq1, CanB2, Snap25
